Organism: Homo sapiens
Source: Gene Ontology annotations
Aspect: biological process
Evidence codes: IBA biological aspect of ancestor; IDA direct assay; IEA electronic annotation

Genes annotated directly (3):
- CMPK1 (cytidine/uridine monophosphate kinase 1): involved in, IEA
- UMPS (uridine monophosphate synthetase): involved in, IDA PMID:11730338; IDA PMID:18184586; IDA PMID:6893554; IDA PMID:9042911; 2 more
- UPRT (uracil phosphoribosyltransferase homolog): involved in, IEA

Further genes annotated to more specific terms (8):
DHODH CAD UCKL1 UCK1 UCK2 CDA UPP1 UPP2

GO term: UMP biosynthetic process
The chemical reactions and pathways resulting in the formation of UMP, uridine monophosphate.
Identifier: GO:0006222
Synonyms: UMP anabolism; UMP biosynthesis; UMP formation; UMP synthesis
Parent terms: is a pyrimidine ribonucleoside monophosphate biosynthetic process; is a pyrimidine ribonucleotide biosynthetic process; is a UMP metabolic process
Child terms with annotated genes: 'de novo' UMP biosynthetic process (3); UMP salvage (6)
